Organism: Mus musculus
Source: Rat Genome Database disease ontology annotations
Evidence codes: IAGP association of genotype and phenotype; ISO sequence orthology

Genes annotated directly (33):
- Alms1 (ALMS1, centrosome and basal body associated): ISO from ClinVar PMID:11941369
- Arl6 (ADP-ribosylation factor-like 6): ISO from ClinVar PMID:15258860; ISO PMID:15314642
- Arl6ip6 (ADP-ribosylation factor-like 6 interacting protein 6): ISO from ClinVar PMID:25741868
- Bbs1: ISO from ClinVar PMID:12118255; ISO PMID:12524598
- Bbs10: ISO from ClinVar PMID:16582908; ISO PMID:24746959
- Bbs12: ISO from ClinVar PMID:17160889
- Bbs2: ISO from ClinVar PMID:11285252; ISO PMID:11285252
- Bbs4: ISO from ClinVar PMID:11381270
- Bbs5: ISO from ClinVar PMID:15137946; ISO PMID:15137946
- Bbs7: ISO from ClinVar PMID:12567324; ISO PMID:12567324
- Bbs9: ISO from ClinVar PMID:16199547; ISO PMID:16380913
- Ccdc28b (coiled coil domain containing 28B): ISO PMID:16327777
- Cep290 (centrosomal protein 290): ISO from CTD PMID:18327255
- Comt (catechol-O-methyltransferase): ISO from ClinVar PMID:25741868
- Gli1 (GLI-Kruppel family member GLI1): ISO from ClinVar PMID:29127258
- Gli2 (GLI-Kruppel family member GLI2): ISO from ClinVar PMID:25741868
- Ift172 (intraflagellar transport 172): ISO from ClinVar PMID:24033266
- Ift57 (intraflagellar transport 57): ISO from ClinVar PMID:25741868
- Ift74 (intraflagellar transport 74): ISO from ClinVar PMID:25741868
- Mkks: ISO from ClinVar PMID:10802661; ISO PMID:10973251; ISO PMID:15483080
- Mks1 (MKS transition zone complex subunit 1): ISO from CTD PMID:18327255; ISO PMID:18327255; ISO from ClinVar PMID:25741868
- Nphp1 (nephronophthisis 1 (juvenile) homolog (human)): ISO PMID:24746959
- Nphp4 (nephronophthisis 4 (juvenile) homolog (human)): ISO from ClinVar PMID:25741868
- Phldb1 (pleckstrin homology like domain, family B, member 1): ISO from ClinVar PMID:25741868
- Rpgrip1 (retinitis pigmentosa GTPase regulator interacting protein 1): ISO from ClinVar PMID:25741868
- Sclt1 (sodium channel and clathrin linker 1): ISO from ClinVar PMID:25741868
- Sdccag8 (serologically defined colon cancer antigen 8): ISO from ClinVar PMID:16199547
- Tbc1d32 (TBC1 domain family, member 32): IAGP from MouseDO
- Tmem67 (transmembrane protein 67): ISO from ClinVar PMID:16415887; ISO from CTD PMID:18327255; ISO PMID:18327255
- Trim32 (tripartite motif-containing 32): susceptibility, ISO PMID:16606853
- Ttc8 (tetratricopeptide repeat domain 8): ISO from ClinVar PMID:14520415 | susceptibility, ISO PMID:14520415
- Wdpcp (WD repeat containing planar cell polarity effector): ISO from ClinVar PMID:16199547
- Wdr19 (WD repeat domain 19): ISO from ClinVar PMID:25741868

Genes annotated directly: ISO from ClinVar (4):
- Lztfl1 (leucine zipper transcription factor-like 1)
- Trappc3 (trafficking protein particle complex 3)
- Tspoap1 (TSPO associated protein 1)
- Rpgrip1l (Rpgrip1-like)

Further genes annotated to more specific terms (7):
- Bbip1 (BBSome interacting protein 1)
- Cfap418 (cilia and flagella associated protein 418)
- F8 (coagulation factor VIII)
- Ift27 (intraflagellar transport 27)
- Nf1 (neurofibromin 1)
- Stx3 (syntaxin 3)
- Stxbp1 (syntaxin binding protein 1)

Disease: Bardet-Biedl syndrome
A syndrome that results from mutations in multiple BBS genes affecting cellular cilia structure or function (ciliopathy) resulting in variable presentation and characterized principally by obesity, retinitis pigmentosa, vision loss, polydactyly, mental retardation, hypogonadism, and renal failure in some cases.
Identifier: DOID:1935
Parent terms: is a autosomal recessive disease; is a ciliopathy; is a hypothalamic disease; is a syndrome
Child terms with annotated genes: Bardet-Biedl syndrome 20 (1); Bardet-Biedl syndrome 21 (1); Bardet-Biedl syndrome 22 (1); Bardet-Biedl syndrome 1 (11); Bardet-Biedl syndrome 2 (3); Bardet-Biedl syndrome 3 (1); Bardet-Biedl syndrome 4 (1); Bardet-Biedl syndrome 5 (1); Bardet-Biedl syndrome 6 (2); Bardet-Biedl syndrome 7 (1); Bardet-Biedl syndrome 8 (1); Bardet-Biedl syndrome 9 (2); Bardet-Biedl syndrome 10 (1); Bardet-Biedl syndrome 11 (1); Bardet-Biedl syndrome 12 (1); Bardet-Biedl syndrome 13 (1); Bardet-Biedl syndrome 14 (2); Bardet-Biedl syndrome 15 (1); Bardet-Biedl syndrome 16 (1); Bardet-Biedl syndrome 17 (3); Bardet-Biedl syndrome 18 (1); Bardet-Biedl syndrome 19 (1)
